ifna10
Homo sapiens, Harmonizome dataset GeneRIF Biological Term Annotations

interferon, alpha 10. This gene encodes a protein that belongs to the type I interferon family of proteins, and is located in a cluster of alpha interferon genes on chromosome 9. Interferons are small regulatory molecules that function in cell signaling in response to viruses and other pathogens or tumor cells. This gene is intronless and the encoded protein is secreted. [provided by RefSeq, Aug 2013] (NCBI Entrez Gene Database, 3446)

Set type: biological term
Association: gene-biological term associations from literature-supported statements describing functions of genes
Measurement: association by literature curation

Genes (4):
IFNA10, IFNG, IFN1@, IFNA17
